Organism: Homo sapiens
Source: Enrichr library Enrichr Users Contributed Lists 2020
Set type: gene lists contributed by users
Resource: https://maayanlab.cloud/Enrichr

Genes (831):
ABCC1, ABCC5, ABCG1, ACKR5, ACOT1, ACOT2, ACOT6, ADAM10, ADAM23, ADAMTS1, ADAMTS2, ADAMTS9, ADCY4, ADGRA2, ADGRG3, ADGRL4, AFAP1L1, AFP, AHNAK, AIF1, AKAP12, AKT3, ALDH1B1, ALDH1L2, ALDH3B1,
ALPK1, AMN, AMOTL1, ANAPC4, ANGPTL2, ANKRD37, ANLN, ANXA1, ANXA2, ANXA2P2, ANXA3, ANXA5, APBB1IP, APCS, APOA4, APOLD1, AQP1, AR, ARHGAP10, ARHGAP11A, ARHGAP22, ARHGAP23, ARHGAP30, ARHGAP31, ARHGEF15,
ARL4C, ARMCX4, ASAH1, ASF1B, ASPM, ATAD2, ATF3, ATP1A3, ATP6V0D2, ATP8B2, AUNIP, AURKB, AXIN2, B3GNT3, B4GALT6, BARD1, BCAM, BCL6B, BGN, BIN2, BMP2, BMP5, BMPER, BTG2, BTNL9,
BUB1B, C1QA, C1QB, C1QC, C3AR1, CADM3, CALCRL, CAND2, CASKIN2, CAV2, CAVIN1, CAVIN2, CBR3, CBX6, CCDC120, CCDC14, CCDC149, CCDC18, CCDC80, CCDC88A, CCDC88C, CCNA2, CCNB2, CCND1, CCND2,
CCR2, CCR5, CCSAP, CD14, CD207, CD274, CD276, CD300LD, CD38, CD52, CD53, CD55, CD5L, CD68, CD74, CD9, CD93, CDC25A, CDC25C, CDC42EP2, CDCA3, CDCA5, CDCA7L, CDCA8, CDH13,
CDH5, CDHR2, CDK1, CDKN2C, CDR2L, CENPE, CENPF, CENPH, CENPN, CENPU, CENPW, CEP170, CEP192, CEP290, CERK, CERS5, CFAP44, CFP, CHAF1A, CHEK1, CHEK2, CHMP4C, CHP2, CHRM3, CHST14,
CHST2, CHST7, CHTF18, CIT, CKAP2, CKAP2L, CKAP4, CKB, CLDN5, CLEC12A, CLEC14A, CLEC4F, CLEC4G, CLSPN, CMTM3, CNN2, CNTLN, CNTNAP1, COL14A1, COL1A1, COL1A2, COL3A1, COL4A2, COL5A1, COL5A2,
COL6A1, COLEC10, CORO1C, CORO2B, COTL1, CPE, CRACR2B, CRAT, CREB3L2, CRIP1, CRTAP, CSF1R, CSF2RA, CTSK, CX3CR1, CXCL1, CXCL2, CXCL3, CYBB, CYGB, CYP17A1, CYP4B1, CYP7A1, CYTH4, CYYR1,
DAPK2, DCHS1, DCK, DCN, DDIT4L, DEFB1, DENND2A, DEPDC1B, DESI2, DHCR24, DHRS9, DIAPH3, DLGAP5, DLL4, DNASE1L3, DOCK2, DOK4, DPYSL2, DRAM1, DRC9, DSE, DSN1, DUSP5, DUSP6, DUSP8,
DYNLL1, ECSCR, EDA2R, EFCAB11, EFNB2, EHD3, EHD4, EID1, ELF4, ELN, ELOVL7, EME1, EMILIN1, ENC1, ENKD1, ENTPD7, EPB41L5, EPDR1, ERCC6L, ESM1, ETS2, EVA1B, EVC, EVC2, FABP4,
FAM110C, FAM167B, FAM174B, FAM43A, FANCA, FANCI, FAT4, FBN1, FBP2, FCER1G, FERMT3, FGD1, FGD5, FGL1, FGL2, FGR, FLI1, FLRT2, FLT1, FLT4, FMNL2, FOS, FOSB, FOSL2, FOXM1,
FSCN1, FSTL1, GADD45B, GALE, GAS6, GATM, GBP1, GBP2, GBP3, GCOM1, GDF10, GDF2, GFPT1, GIMAP6, GIMD1, GINS2, GINS3, GIPC2, GJA1, GJA4, GLDN, GLIPR2, GLS, GLTP, GNAI2,
GNG11, GNPTAB, GOLT1B, GPIHBP1, GPNMB, GPSM3, GPX7, GRAP, GRAPL, GSTA1, GSTA2, GSTA3, GSTA5, GSTM1, GSTM2, GSTM3, GSTM5, HAPLN1, HASPIN, HBEGF, HCLS1, HEBP2, HECW2, HEG1, HELLS,
HES1, HEXA, HIP1, HK2, HLX, HMCN1, HMGB2, HMMR, HMOX1, HNMT, HPSE, HSPA12B, HSPG2, ICAM1, ICAM2, ID3, IDH2, IER2, IER3, IER5, IFI30, IFNGR1, IFRD1, IFT80, IGF1R,
IGF2BP2, IGFBP3, IGSF11, IGSF6, IL10RB, IL17RA, IL18BP, IL1A, IL1B, IL27RA, INCENP, INHBB, INHBE, INPP5J, INTS6L, IQGAP1, IQGAP3, ISYNA1, ITGA4, ITGA9, ITGAX, ITGB2, ITGB3, ITM2C, ITPKB,
ITPR3, ITPRIP, ITPRIPL2, JAG1, JAM2, JCAD, JCHAIN, JPT1, JPT2, JRK, JUNB, KANK3, KCNA2, KCNJ10, KCNK6, KCTD12, KDR, KDSR, KEAP1, KIF11, KIF14, KIF15, KIF18A, KIF18B, KIF20B,
KIF22, KIF23, KIFC1, KLF2, KLF4, KLF6, KLHL6, KNL1, KNSTRN, KNTC1, LACC1, LAMA4, LAMA5, LAMB1, LAMB2, LAMC1, LAPTM5, LBH, LCN2, LCP2, LECT2, LFNG, LGALS1, LGMN, LHFPL2,
LILRA5, LMNB1, LOXL2, LPL, LPXN, LRAT, LRRC32, LRRC59, LRRC8B, LRRC8C, LRRK2, LTBP3, LUM, LY6D, LY86, LYNX1, LYNX1-SLURP2, LYSMD2, LYVE1, MACF1, MAD2L1, MAF, MAFK, MAN1C1, MAP3K14,
MAP4K4, MARCKS, MARCKSL1, MARCO, MASTL, MBD4, MCM2, MCM3, MCM4, ME2, MELK, MERTK, METRNL, METTL15, METTL15P1, MGST3, MICALL2, MIOX, MIS18BP1, MKI67, MLEC, MMP14, MMP2, MMRN2, MOB3A,
MPP1, MRC1, MSN, MSR1, MSRB3, MTCL2, MTMR11, MVB12B, MXD3, MXRA8, MYCT1, MYLIP, MYO1F, MYO1G, MYO5A, MYO7B, MYO9A, MYZAP, NAV1, NBDY, NCAM2, NCAPD2, NCAPG, NCAPG2, NCAPH,
NCEH1, NCF2, NCK2, NCKAP1L, NDC1, NDC80, NDRG1, NEIL3, NEK2, NES, NEU3, NEURL1B, NEURL3, NHSL2, NID1, NID2, NIN, NIPA1, NODAL, NOS3, NOTCH4, NPDC1, NPL, NPR1, NPTX1,
NQO1, NR4A1, NRG1, NRM, NSL1, NT5DC2, NTN1, NTN4, NYNRIN, OIP5, OIT3, OLFML3, ORM1, ORM2, OSTC, P2RY6, PAMR1, PANX1, PAQR4, PARPBP, PARVB, PAWR, PBK, PCDH12, PCDH17,
PCDHGC3, PCK2, PCLAF, PCM1, PCOLCE, PDGFB, PDK3, PDK4, PDXP, PDZRN3, PGM5, PHLDA2, PHLDA3, PHLDB1, PKMYT1, PKN3, PLA2G7, PLA2R1, PLAC8, PLAU, PLAUR, PLD4, PLEK, PLEKHA2, PLEKHH1,
PLEKHM3, PLEKHO1, PLEKHO2, PLK1, PLK2, PLP2, PLS1, PLTP, PLVAP, PLXNA1, PLXNC1, PLXND1, PMAIP1, PMEPA1, PNPLA3, POC1A, PODXL, POLE, POLR2M, POMT1, PPIC, PPL, PPM1H, PPP1R15A, PPP1R9B,
PPT1, PRCP, PRELID2, PRELP, PREX2, PRG4, PRICKLE1, PRKCB, PRR11, PRRG4, PRTN3, PSPH, PTAFR, PTGR1, PTGS1, PTPN9, PTPRB, PXDN, PYGB, RAB31, RAB8B, RAC2, RAD51, RAD51B, RAD54B,
RAMP2, RAP2B, RAPGEF5, RASD1, RASGRF2, RASIP1, RASL10B, RASL11B, RASSF2, RBL1, RBP1, RCAN1, RCAN3, RCN1, REEP1, REEP4, REEP5, RFTN1, RGN, RGS1, RGS2, RGS5, RHBG, RHOB, RHOJ,
RND3, RNF145, RNF43, ROBO1, ROCK2, RPS6KA2, RRM1, RRM2, RTN4, S100A10, S100A11, S100G, S1PR3, SAE1, SAT1, SDC3, SDK1, SELENON, SELPLG, SERPINA7, SERPINB8, SERPINE1, SGCB, SGK1, SGO1,
SH3BGRL, SH3BGRL3, SH3PXD2B, SHANK3, SHC2, SHCBP1, SHE, SIGLEC1, SIGLEC24P, SIGLECL1, SKA3, SLC10A2, SLC11A1, SLC15A3, SLC16A1, SLC1A4, SLC1A5, SLC24A5, SLC25A24, SLC25A4, SLC2A13, SLC34A2, SLC35F2, SLC41A3, SLC43A3,
SLC5A1, SLC7A5, SLC7A8, SLC9A9, SLFN5, SLPI, SMIM24, SMIM3, SMOC2, SMPDL3B, SNRNP25, SNX33, SOAT1, SOD3, SOWAHC, SOX18, SOX4, SOX7, SP100, SP5, SPAG5, SPDL1, SPECC1, SPI1, SPINK1,
SPON2, SPRR1A, SPTLC2, SRGAP2, SRXN1, SSBP4, STAB1, STAB2, STARD8, STK17B, STMN1, STOM, SULT1E1, SYNPO, SYT12, SYVN1, TAGLN2, TBC1D19, TBX2, TBXAS1, TCAF2, TCAF2C, TCEAL9, TEDC1, TFEC,
TGFB1, TGFBI, TGM2, THBD, THEMIS2, TICRR, TIE1, TIMD4, TIMP2, TIMP3, TIPARP, TLNRD1, TLR2, TLR4, TMED3, TMEM132A, TMEM132E, TMEM165, TMEM176B, TMEM200B, TMEM204, TMEM229A, TMEM263, TMEM43, TMEM47,
TMEM51, TMEM65, TMEM71, TMEM86A, TMEM88, TMLHE, TMSB4X, TNFRSF10A, TNFRSF10B, TNFRSF10C, TNFRSF10D, TNFRSF21, TOP2A, TOPBP1, TOR3A, TOR4A, TOX, TPBGL, TPM4, TPR, TRAIP, TRIM35, TRIM59, TRIP13, TRPM2,
TRPM4, TSPAN15, TSPAN18, TSPAN7, TTC28, TTF2, TUBA1A, TUBA8, TUBB6, TWF2, TYROBP, UCP2, USHBP1, VAMP3, VASH1, VBP1, VCAM1, VCPKMT, VIM, VIPR1, VNN1, VOPP1, VSIG4, VWF, WFDC2,
WNT2, YWHAH, ZFP90, ZIK1, ZMAT3, ZWILCH

Set: 922 genes in UP Ccl4
